head development
Mus musculus, Gene Ontology annotations

The biological process whose specific outcome is the progression of a head from an initial condition to its mature state. The head is the anterior-most division of the body.

Identifier: GO:0060322
Parent terms: is a animal gross anatomical part developmental process
Child terms with annotated genes: brain development (789); head segmentation (5); head morphogenesis (48); face development (63); anterior head development (6)
Aspect: biological process
Further genes annotated only to more specific terms: 821
Evidence codes: IEA electronic annotation; IGI genetic interaction; IMP mutant phenotype; ISO sequence orthology; ISS sequence or structural similarity

Genes annotated directly (24):
- Ankrd11 (ankyrin repeat domain 11): acts upstream of or within, IMP PMID:33996804
- Axin1 (axin 1): acts upstream of or within, IMP PMID:21344612
- Chd7 (chromodomain helicase DNA binding protein 7): involved in, IEA
- Diaph3 (diaphanous related formin 3): acts upstream of or within, IMP PMID:27848932
- Dlx5 (distal-less homeobox 5): acts upstream of or within, IGI with Dlx6 PMID:15306564
- Dlx6 (distal-less homeobox 6): acts upstream of or within, IGI with Dlx5 PMID:15306564
- Ednra (endothelin receptor type A): acts upstream of or within, IMP PMID:15306564
- Flrt3 (fibronectin leucine rich transmembrane protein 3): involved in, IMP PMID:18448090
- Gli2 (GLI-Kruppel family member GLI2): acts upstream of or within, IMP PMID:19056373
- Ihh (Indian hedgehog): involved in, IEA
- Il11ra1 (interleukin 11 receptor subunit alpha 1): involved in, ISS; ISO
- Knl1 (kinetochore scaffold 1): acts upstream of or within, IMP PMID:31197172
- Ldb1 (LIM domain binding 1): involved in, IGI with Ssbp3 PMID:15857913
- Lhx1 (LIM homeobox protein 1): acts upstream of or within, IGI with Pgap1 (results in development of embryo) PMID:10529425 | involved in, IGI with Ssbp3 PMID:15857913
- Limk2 (LIM domain kinase 2): acts upstream of or within, IMP PMID:26234751
- Mks1 (MKS transition zone complex subunit 1): acts upstream of or within, IMP (occurs in head) PMID:21045211
- Mmp14 (matrix metallopeptidase 14 (membrane-inserted)): acts upstream of or within, IMP PMID:26234751
- Osr2 (odd-skipped related 2): involved in, IMP PMID:21262216
- Pcnt (pericentrin (kendrin)): acts upstream of or within, IMP (occurs in embryo) PMID:25220058
- Pgap1 (post-GPI attachment to proteins 1): acts upstream of or within, IGI with Lhx1 (results in development of embryo) PMID:10529425; IMP (results in development of embryo) PMID:10529425; IMP (results in development of embryo) PMID:4019727
- Rpgrip1l (Rpgrip1-like): acts upstream of or within, IMP (results in development of trigeminal nerve mandibular division) PMID:17553904
- Shh (sonic hedgehog signaling molecule): involved in, IEA
- Ssbp3 (single-stranded DNA binding protein 3): involved in, IGI with Lhx1 PMID:15857913; IGI with Ldb1 PMID:15857913
- Wdr11 (WD repeat domain 11): involved in, IMP PMID:29263200

Genes annotated directly: involved in, ISO (4):
- Stra6 (stimulated by retinoic acid gene 6)
- Tmem67 (transmembrane protein 67)
- Ccdc32 (coiled-coil domain containing 32)
- Il11ra2 (interleukin 11 receptor subunit alpha 2)
